Organism: Rattus norvegicus
Source: Alliance of Genome Resources disease annotations
Evidence codes: IEA electronic annotation

Associated genes (1):
- Fig4 (FIG4 phosphoinositide 5-phosphatase): implicated via orthology, IEA based on FIG4 (Dme), FIG4 (Hsa), FIG4 (Sce)

Disease: amyotrophic lateral sclerosis type 11
An amyotrophic lateral sclerosis that has material basis in mutation in the FIG4 gene on chromosome 6.
Identifier: DOID:0060202
Synonyms: ALS11; amyotrophic lateral sclerosis 11
Parent terms: is a amyotrophic lateral sclerosis
